Organism: Xenopus tropicalis
Source: Gene Ontology annotations
Aspect: cellular component
Evidence codes: IBA biological aspect of ancestor; ISS sequence or structural similarity

Genes annotated directly (2):
- dvl2 (dishevelled segment polarity protein 2): located in, ISS
- odad3 (outer dynein arm docking complex subunit 3): is active in, IBA

GO term: ciliary rootlet
A cytoskeleton-like structure, originating from the basal body at the proximal end of a cilium, and extending proximally toward the cell nucleus. Rootlets are typically 80-100 nm in diameter and contain cross striae distributed at regular intervals of approximately 55-70 nm.
Identifier: GO:0035253
Synonyms: cilial rootlet; cilium rootlet
Parent terms: is a cellular anatomical structure; part of cytoskeleton; part of cilium
